Gene list: TG(22:1(13Z)/22:5(4Z,7Z,10Z,13Z,16Z)/18:3(6Z,9Z,12Z))
Species: Homo sapiens
Database: Harmonizome dataset HMDB Metabolites of Enzymes
Link: http://www.hmdb.ca/metabolites/HMDB51785
Set type: metabolite
Association: protein-metabolite associations by manual literature curation
Measurement: association by literature curation

Genes (34):
MGLL, CETP, LIPF, APOB, CES1, CPT1B, APOC3, PNLIPRP2, PNLIP, APOA4, CPT2, DGAT1, P4HB, APOA5, LIPG, MOGAT3, CD36, MTTP, CPT1A, PNPLA4, PLB1, PNLIPRP1, SLC27A1, MOGAT1, CEL,
MOGAT2, PNPLA3, APOA1, LIPE, LPL, LIPC, DGAT2, LIPA, APOE
